Organism: Nakaseomyces glabratus CBS 138
Source: Gene Ontology annotations
Aspect: molecular function
Evidence codes: IEA electronic annotation

Genes annotated directly (1):
- CAGL0J04598g: enables, IEA

GO term: hydrolase activity, acting on carbon-nitrogen (but not peptide) bonds, in cyclic amides
Catalysis of the hydrolysis of any non-peptide carbon-nitrogen bond in a cyclic amide.
Identifier: GO:0016812
Parent terms: is a hydrolase activity, acting on carbon-nitrogen (but not peptide) bonds
